Organism: Homo sapiens
Source: miEAA, miRWalk GO mature

microRNAs (6):
hsa-miR-17-5p hsa-miR-1226-3p hsa-miR-940 hsa-miR-186-5p hsa-miR-215-5p hsa-miR-192-5p

microRNA set: GO0033683 nucleotide excision repair dna incision
